GO0005496 steroid binding
Homo sapiens, miEAA, miRWalk GO mature

microRNAs (47):
- hsa-miR-92a-3p
- hsa-miR-137-3p
- hsa-miR-18a-5p
- hsa-miR-1-3p
- hsa-let-7b-5p
- hsa-miR-615-3p
- hsa-miR-222-3p
- hsa-miR-375-3p
- hsa-miR-181a-5p
- hsa-miR-302c-3p
- hsa-miR-155-5p
- hsa-miR-25-3p
- hsa-miR-21-5p
- hsa-miR-20b-5p
- hsa-miR-590-3p
- hsa-miR-320a-3p
- hsa-miR-20a-5p
- hsa-miR-19a-3p
- hsa-miR-32-5p
- hsa-miR-326
- hsa-miR-455-3p
- hsa-miR-19b-3p
- hsa-miR-206
- hsa-miR-193b-3p
- hsa-miR-18b-5p
- hsa-miR-26a-5p
- hsa-miR-126-3p
- hsa-miR-199a-5p
- hsa-miR-135a-5p
- hsa-miR-423-3p
- hsa-miR-29b-3p
- hsa-miR-221-3p
- hsa-miR-181b-5p
- hsa-miR-877-3p
- hsa-miR-124-3p
- hsa-miR-421
- hsa-miR-130b-3p
- hsa-let-7a-5p
- hsa-miR-98-5p
- hsa-miR-148b-3p
- hsa-miR-196b-5p
- hsa-miR-130a-3p
- hsa-miR-335-5p
- hsa-miR-30a-5p
- hsa-miR-22-3p
- hsa-miR-34a-5p
- hsa-miR-27b-3p
